Organism: Drosophila melanogaster
Source: TransmiR v3, ChIP-seq

Level 1: binding at a predicted promoter (1):
- dme-mir-10404

Transcription factor: Fer3HCH (Ferritin 3 heavy chain homologue)
